Organism: Mus musculus
Source: TransmiR v3, ChIP-seq

Level 1: binding at a predicted promoter (33):
mmu-mir-7231, mmu-mir-1931, mmu-mir-6963, mmu-mir-6999, mmu-mir-8112, mmu-mir-7023, mmu-mir-6398, mmu-mir-3062, mmu-mir-6927, mmu-mir-874, mmu-mir-101c, mmu-mir-12193, mmu-mir-7011, mmu-mir-101a, mmu-mir-7678, mmu-mir-7084, mmu-mir-22, mmu-mir-7668, mmu-mir-21a, mmu-mir-6916, mmu-mir-6397, mmu-mir-331, mmu-mir-12191, mmu-mir-6928, mmu-mir-6914,
mmu-mir-6236, mmu-mir-7048, mmu-mir-1249, mmu-mir-128-1, mmu-mir-7082, mmu-mir-6915, mmu-mir-12196, mmu-mir-5135

Level 2: binding at a promoter supported by high-throughput data (31):
- mmu-mir-1198
- mmu-mir-1956
- mmu-mir-207
- mmu-mir-210
- mmu-mir-5113
- mmu-mir-5124a
- mmu-mir-5617
- mmu-mir-5623
- mmu-mir-6399
- mmu-mir-6418
- mmu-mir-6541
- mmu-mir-6905
- mmu-mir-6913
- mmu-mir-6921
- mmu-mir-6922
- mmu-mir-6975
- mmu-mir-6978
- mmu-mir-6979
- mmu-mir-6988
- mmu-mir-7000
- mmu-mir-7008
- mmu-mir-7017
- mmu-mir-7020
- mmu-mir-7038
- mmu-mir-7060
- mmu-mir-707
- mmu-mir-7079
- mmu-mir-7081
- mmu-mir-8094
- mmu-mir-8098
- mmu-mir-8102

Transcription factor: Nr1h3 (nuclear receptor subfamily 1, group H, member 3)
